breast adenocarcinoma
Rattus norvegicus, Rat Genome Database disease ontology annotations

A breast carcinoma that originates in the milk ducts and/or lobules (glandular tissue) of the breast.

Identifier: DOID:3458
Synonyms: adenocarcinoma of breast; adenocarcinoma of the breast; mammary adenocarcinoma
Parent terms: is a adenocarcinoma; is a breast carcinoma
Child terms with annotated genes: mammary Paget's disease (1)
Evidence codes: IAGP association of genotype and phenotype; IEP expression pattern; ISO sequence orthology

Genes annotated directly (13):
- Akt1 (AKT serine/threonine kinase 1): ISO from ClinVar PMID:17611497
- Brca1 (BRCA1, DNA repair associated): treatment, ISO PMID:8589721
- Cat (catalase): ISO PMID:25050522
- Ccne1 (cyclin E1): ISO PMID:18089785
- Ccng1 (cyclin G1): ISO PMID:11146550
- Cyp1b1 (cytochrome P450, family 1, subfamily b, polypeptide 1): IEP PMID:11097088
- H19 (H19 imprinted maternally expressed transcript): ISO PMID:9811352
- Ksr1 (kinase suppressor of ras 1): severity, ISO PMID:24909178
- Muc1 (mucin 1, cell surface associated): ISO PMID:7678777
- Mxi1 (MAX interactor 1, dimerization protein): IAGP PMID:10849326
- Pik3ca (phosphatidylinositol-4,5-bisphosphate 3-kinase, catalytic subunit alpha): ISO from ClinVar PMID:15016963
- Tnf (tumor necrosis factor): ISO PMID:12536235
- Tp53 (tumor protein p53): ISO PMID:11146550

Shown not to apply (1):
- Fgfr3 (fibroblast growth factor receptor 3): no association, ISO PMID:11466624

Further genes annotated to more specific terms (1):
Erbb2
